TNF (Homo sapiens): relations recorded in MSigDB transcription factor motif sets

TNF has its expression controlled by CEBPA; CEBPB; E2F1; ETS1; FOXA2; FOXI1; FOXJ1; FOXJ2; ONECUT1; RELA [PMID 21347231, 22241084, 24436987, 24513509, 37769864]; SP1; SPI1.